Organism: Homo sapiens
Source: Harmonizome dataset GeneRIF Biological Term Annotations
Set type: biological term
Association: gene-biological term associations from literature-supported statements describing functions of genes
Measurement: association by literature curation

Genes (33):
ADORA1 APOA5 APP BCR BMP2 CACNA1A CCL16 CCL5 CD44 COL1A1 CXADR CXCL12 DEFB4A F9 FCGRT FOXO4 GH1 GLA GLB1 GPR55 GUSB IL2 KISS1 MUSK NOCT
PTEN RETN SLC1A3 SNCG STAT3 TGFBR2 TP53 VEGFA

Gene list: injected
